Lactobacillus gasseri ATCC 33323 = JCM 1131: curated Gene Ontology annotations
Source: UniProt-GOA
Evidence codes: EXP inferred from experiment

chenodeoxycholoyltaurine hydrolase activity (molecular function, GO:0047742)
- bsh (Conjugated bile acid hydrolase): enables, EXP PMID:34066735

choloylglycine hydrolase activity (molecular function, GO:0045302)
- bsh: enables, EXP PMID:34066735
